ZNF132 (zinc finger protein 132)
Homo sapiens, GTRD 20.06

Method: at least one ChIP-seq meta-cluster of the factor in the promoter, -1000 to +100 bp from the transcription start site

Bound genes (2):
AL627171.1, LOC124901508
